# Spinal Cord Myelodysplasia

Organism: Homo sapiens
Source: DisGeNET, curated associations
Class: Congenital Abnormality

Associated genes (28):
- NAT2 (N-acetyltransferase 2): score 0.30; CTD; 1 papers
- BHMT (betaine--homocysteine S-methyltransferase): score 0.30; CTD; 1 papers
- CSF2 (colony stimulating factor 2): score 0.30; CTD; 1 papers
- CYP1A2 (cytochrome P450 family 1 subfamily A member 2): score 0.30; CTD; 1 papers
- FOLR1 (folate receptor alpha): score 0.30; CTD; 1 papers
- FOLR2 (folate receptor beta): score 0.30; CTD; 1 papers
- GLI3 (GLI family zinc finger 3): score 0.30; CTD; 1 papers
- IFNG (interferon gamma): score 0.30; CTD; 1 papers
- INS (insulin): score 0.30; CTD; 1 papers
- MTHFD1 (methylenetetrahydrofolate dehydrogenase, cyclohydrolase and formyltetrahydrofolate synthetase 1): score 0.30; CTD; 2 papers
- MTHFR (methylenetetrahydrofolate reductase): score 0.30; CTD; 1 papers
- NPY1R (neuropeptide Y receptor Y1): score 0.30; CTD; 1 papers
- PAX3 (paired box 3): score 0.30; CTD; 3 papers
- PRSS8 (serine protease 8): score 0.30; CTD; 1 papers
- PYY (peptide YY): score 0.30; CTD; 1 papers
- RRM1 (ribonucleotide reductase catalytic subunit M1): score 0.30; CTD; 1 papers
- CCL2 (C-C motif chemokine ligand 2): score 0.30; CTD; 0 papers
- SKI (SKI proto-oncogene): score 0.30; CTD; 1 papers
- TBXT (T-box transcription factor T): score 0.30; CTD; 0 papers
- ZIC2 (Zic family zinc finger 2): score 0.30; CTD; 1 papers
- SPINT2 (serine peptidase inhibitor, Kunitz type 2): score 0.30; CTD; 1 papers
- CECR2 (CECR2 histone acetyl-lysine reader): score 0.30; CTD; 1 papers
- GHRL (ghrelin and obestatin prepropeptide): score 0.30; CTD; 1 papers
- VANGL2 (VANGL planar cell polarity protein 2): score 0.30; CTD; 1 papers
- GRHL3 (grainyhead like transcription factor 3): score 0.30; CTD; 1 papers
- FUZ (fuzzy planar cell polarity protein): score 0.30; CTD; 0 papers
- VANGL1 (VANGL planar cell polarity protein 1): score 0.30; CTD; 2 papers
- ZIC5 (Zic family zinc finger 5): score 0.30; CTD; 1 papers

UMLS: C0344479
